# M14.72

Organism: Homo sapiens
Source: BloodGen3 blood transcription modules
Method: co-expression across 16 blood transcriptome conditions

Genes (15):
AARS1, AIP, AKR1A1, GNL2, IDH3B, KANSL2, MED30, NAA20, NDUFS4, SBF1, SYPL1, TMEM126B, TMT1A, UFC1, ZGPAT

Module aggregate: A2
